GTEx Bladder 20-29 vs 50-59
Homo sapiens, Enrichr library GTEx Aging Signatures 2021

Set type: genes differentially expressed between older and younger samples
Resource: https://gtexportal.org/

Up-regulated or higher (250):
ACTA1, ACTC1, ACTN2, ADAMTS14, ADAMTS16, ADAMTS16-DT, ADAMTS8, AGAP1-IT1, AGRP, ALAS2, ALLC, ANAPC1P4, ANGPTL7, APCDD1L-DT, APLNR, ASB5, ASPN, BMAL2-AS1, C3orf80, C4orf54, CALCA, CALHM3, CCDC190, CCDC80, CCL11,
CCL18, CCL19, CCL2, CCL21, CCL8, CCT4P2, CD70, CDH15, CEACAM3, CERS1, CHRDL2, CHRNA4, CKM, CLEC4OP, CMA1, CMKLR2, CNGA3, COL4A4, COMP, CRIP1, CT45A11P, CTSG, CXCL1, CXCL10, CXCL11,
CYP21A1P, DAW1, DCX, DES, DGKK, ESPNL, EVA1A, F2, FAM180B, FAM43B, FATE1, FGF16, FMO1, FNDC5, GAGE10, GAP43, GFRA3, GLIPR1L2, GLYAT, GOLGA2P2Y, GREM1-AS1, H2BC18, H2BC7, H2BC9, HADHAP1,
HAND1, HAS1, HAS2, HBA1, HBA2, HBB, HBM, HDC, HMCN2, HRAT17, HSD3B7, HSPA1A, HSPA1B, HSPB3, HTR2A, HTRA3, HUS1B, ICOSLG, IGFN1, IL32, IL34, ILF2P1, INHBA, INSRR, KCNA1,
KCNB2, KCNIP1, KIR2DL1, KIRREL3, KLF17, KLK4, KRT24, KRT72, KRT8P50, LBHD2, LEFTY2, LHX2, LINC00462, LINC00466, LINC00517, LINC00607, LINC00994, LINC01013, LINC01133, LINC01289, LINC01443, LINC01447, LINC01586, LINC01638, LINC01778,
LINC02251, LINC02461, LINC02473, LINC02538, LINC02801, LIPG, LMX1A, LOC100128059, LOC100131939, LOC100422398, LOC101926892, LOC101928251, LOC105370401, LOC105370854, LOC105375166, LOC107986115, LOXHD1, LRRC15, MAS1L, MB, MEIKIN, MFAP5, MMP12, MMP3, MORN5,
MSX1, MTATP6P26, MTCO3P43, MYH1, MYH2, MYL1, MYO18B, NECAB2, NOX4, NPIPA8, NPY6RP, NTM, OLIG1, OR2AT1P, OR7E101P, OSTN, P2RX1, PAQR5, PAQR9, PATE1, PATE4, PCDH8, PCOLCE2, PCP4, PDGFRL,
PENK, PI16, PLA2G4C-AS1, PLA2G5, PLAC8L1, PLAC9, PLAC9P1, PLD5, PMP2, PNCK, POLR3DP1, POPDC2, PPP1R1A, PRPF38AP2, PRRG3, PSAPL1, RCVRN, RHD, RHOG2P, RN7SL233P, RN7SL749P, RNVU1-32, RPL21P46, RPL21P94, RPL21P99,
RPL34P11, RPL7AP53, RPL7L1P9, RPL7P18, RPL7P3, RPL7P38, RPS15AP30, RPS16P1, RPS16P4, RPS17P1, RPS26P45, RPSAP36, RTL3, SEMG1, SEMG2, SERPIND1, SERPINI2, SERTM1, SFRP4, SHISA3, SHOX2, SLC6A15, SLN, SMN2, SMPX,
SNORD14E, SPHKAP, SPIB, SPSB4, SSX5, STAB2, SUMO4, TAFA3, TCF15, TERLR1, TEX11, TMEM252-DT, TNFAIP6, TNMD, TNN, TNNT2, TPPP3, TRH, TYRP1, UTS2, VLDLR-AS1, WNT2, WT1, ZNF603P, ZNF732

Down-regulated or lower (250):
ACER2, ACP7, ADAMDEC1, ADGRF1, ADGRF4, ADGRF5P1, ADGRV1, AGR2, AGR3, ALDH3B2, ALOX15B, ALOXE3, ANXA10, ANXA8, AP1M2, ARL14, ASTL, ATP4A, B3GAT1-DT, B3GNT3, BCL2L10, BHMT, BICDL2, C1orf116, C1orf210,
CAMSAP3, CAPN13, CAPNS2, CBLC, CCL15, CDH1, CELA3A, CHP2, CLCA4, CLDN4, CLDN8, CLPS, COL11A1, CRCT1, CREG2, CRNN, CTRB1, CTRB2, CTSE, CWH43, CXADR, CXCL17, CYP2C18, CYP2W1, CYP4B1,
CYP4F11, CYP4F2, CYP4F22, CYP4F8, DAPL1, DEGS2, DHRS2, DMBT1, EDN2, EHF, ELF3, EPN3, EPS8L3, ERICH5, ERLN, ERN2, ESRP1, EVX1, EVX1-AS, FADS6, FAM3B, FGFBP1, FMO8P, FMO9P, FOXA1,
FOXQ1, FSTL4, FUT3, FXYD3, GABRA3, GATA3, GATA3-AS1, GATD3, GDA, GGT6, GJB4, GJB5, GJB6, GKN1, GPR15LG, GPR78, GPR87, GPX2, GRHL2, GRHL3, GSTM1, HMGCS2, HNF1B, HOXC13, IFNWP19,
IGFL1, IL1A, ILDR1, INA, INAVA, IQANK1, ITGB6, IVL, KDF1, KLHDC7A, KRT13, KRT19, KRT20, KRT6A, KRT6C, KRT7-AS, KRT80, KRT8P45, LAD1, LARGE2, LCE1E, LINC01671, LINC01806, LINC02541, LINC02889,
LIPF, LIPH, LOC100128770, LOC100286922, LOC100421620, LOC102724560, LOC283299, LOC729654, LY6D, LYPD3, LYPD6B, MAB21L3, MMP13, MMP7, MROH2A, MROH3P, MTHFD1P1, MUC15, MYCL, NIPAL1, NLRP6, NPAP1, OR10H1, OR7E91P, OVCH2,
OVOL1, OVOL1-AS1, PADI3, PAK5, PHGR1, PHOX2B, PKHD1, PLA2G2F, PLA2G4F, PLS1, PNLIP, PNLIPRP3, POF1B, PRAC1, PROK1, PRSS1, PRSS2, PRSS8, PSCA, PWP2, PWRN1, PWWP3B, RAB25, RAB3B, RASEF,
RASSF6, REG1B, REN, RHBG, RNASE2, RNASE3, RNF128, RNF225, S100A14, SACK1C, SACK1E, SACK1H, SALL3, SCHLAP1, SCNN1A, SCNN1G, SDC1, SERPINB13, SERPINB5, SGPP2, SH3TC2-DT, SIGLEC14, SLC17A4, SLC30A3, SLC38A4,
SLC46A2, SLC9A2, SLC9A4, SMPDL3B, SNTG1, SNX31, SOWAHA, SOWAHB, SPINK1, SPINK7, SPOCK3, SPRR1A, SPRR1B, SPRR2A, SPTSSB, SRD5A2, SULT1E1, SULT2A1, SYT16, SYT8, TACSTD2, TDH-AS1, TMEM40, TMPRSS11E, TMPRSS2,
TNS4, TP63, TRIM31, TSPAN1, TTC6, UCA1, UGT1A1, UGT1A4, UGT1A6, UGT1A7, UGT2B15, UGT2B28, UPK1A, UPK1A-AS1, UPK1B, UPK2, UPK3A, UPK3B, VGLL1, VSIG1, WNT7B, WNT8B, XDH, ZBTB8B, ZNF750
